Organism: Homo sapiens
Source: Probes & Drugs

Targets (16):
- GABRG2 (gamma-aminobutyric acid type A receptor subunit gamma2): biochemical pActivity 5.71
- GABRG3 (gamma-aminobutyric acid type A receptor subunit gamma3): biochemical pActivity 5.71
- GABRE (gamma-aminobutyric acid type A receptor subunit epsilon): biochemical pActivity 5.71
- GABRQ (gamma-aminobutyric acid type A receptor subunit theta): biochemical pActivity 5.71
- GABRB2 (gamma-aminobutyric acid type A receptor subunit beta2): biochemical pActivity 5.71
- GABRA1 (gamma-aminobutyric acid type A receptor subunit alpha1): biochemical pActivity 5.71
- GABRB1 (gamma-aminobutyric acid type A receptor subunit beta1): biochemical pActivity 5.71
- GABRP (gamma-aminobutyric acid type A receptor subunit pi): biochemical pActivity 5.71
- GABRA5 (gamma-aminobutyric acid type A receptor subunit alpha5): biochemical pActivity 5.71
- GABRG1 (gamma-aminobutyric acid type A receptor subunit gamma1): biochemical pActivity 5.71
- GABRA2 (gamma-aminobutyric acid type A receptor subunit alpha2): biochemical pActivity 5.71
- GABRA6 (gamma-aminobutyric acid type A receptor subunit alpha6): biochemical pActivity 5.71
- GABRA4 (gamma-aminobutyric acid type A receptor subunit alpha4): biochemical pActivity 5.71
- GABRA3 (gamma-aminobutyric acid type A receptor subunit alpha3): biochemical pActivity 5.71
- GABRB3 (gamma-aminobutyric acid type A receptor subunit beta3): biochemical pActivity 5.71
- GABRD (gamma-aminobutyric acid type A receptor subunit delta): biochemical pActivity 5.71

Compound: PD180182
